Organism: Homo sapiens
Source: miEAA, SM2miR mature

microRNAs (1):
hsa-miR-335-5p

microRNA set: 6-methyl-1,3,-trichlorodibenzofuran (MCDF)
